hsa-miR-378a-3p (part 2 of 2)
Homo sapiens, DIANA-TarBase v9

Targets supported by PAR-CLIP, continued:
B4GALT7, BABAM1, BAG6, BAHCC1, BAK1, BBC3, BCAR1, BCKDK, BCL10, BCL2L1, BCL9L, BCLAF1, BCORL1, BECN1, BEND4, BET1L, BLOC1S2, BMP8B, BORCS8, BPNT2, BRAT1, BRD2, BRD9, BRIX1, BRPF1,
BRWD1, BSCL2, BSN, BTF3, C11orf24, C11orf58, C11orf96, C17orf58, C1orf115, C1orf116, C5orf46, C6orf132, CAB39, CABIN1, CACNA1H, CACNB3, CAMK1, CAMK4, CAMSAP2, CAMTA2, CAPNS1, CAPRIN1, CAPZB, CARM1, CASC3,
CASKIN2, CASP3, CASP8AP2, CASZ1, CBLL2, CBR4, CBX4, CBY1, CCAR2, CCDC117, CCDC141, CCDC174, CCDC43, CCDC71L, CCDC85C, CCNB1IP1, CCND3, CCNJ, CCNT1, CCR7, CCT4, CD59, CD99L2, CDC42EP3, CDC42EP4,
CDC42SE1, CDC50B, CDC5L, CDCP1, CDK16, CDK4, CDK8, CDK9, CDKN1A, CDS1, CDV3, CEBPB, CEBPZ, CELF1, CELF2, CELF3, CENPN, CEP350, CEP43, CEP89, CEP97, CFDP1, CHCHD10, CHD8, CHID1,
CHPF2, CIB1, CIC, CIPC, CIRBP, CIT, CLDN12, CLDN15, CLEC16A, CLIP4, CLK3, CLUH, CMC2, CMTM6, CMTR1, CMYA5, CNIH1, CNN3, CNOT11, CNOT12, CNOT2, CNP, CNPPD1, CNTN5, COA1,
COL13A1, COL18A1, COL6A2, COLGALT1, COPE, COPS7A, COPZ1, COX10, COX7A2, COX8A, CPSF7, CPT1A, CRACD, CRAMP1, CREBL2, CREBZF, CRELD1, CRK, CRTC1, CRTC2, CRY1, CSE1L, CSNK1A1, CSNK1E, CSNK1G3,
CSNK2B, CSRNP1, CSTF2T, CTBP2, CTCF, CTDNEP1, CTDP1, CTNNA1, CTSA, CTTNBP2, CUL1, CWC15, CXCL12, CXCL16, CXCL8, CXXC1, CYB5D1, CYBC1, CYP27A1, CYP2C18, DAB2, DAB2IP, DAP3, DBN1, DBNDD1,
DCAF15, DCAF16, DCAF4, DCK, DCP2, DCTN3, DDA1, DDB1, DDOST, DDRGK1, DDX10, DDX18, DDX23, DDX39B, DDX3Y, DDX41, DDX51, DDX54, DDX55, DDX59, DEDD, DEF6, DENND2C, DENND4B, DESI1,
DESI2, DGCR2, DHDDS, DHRS3, DHX30, DHX8, DICER1, DIDO1, DIP2C, DISP2, DKK1, DLC1, DLG5, DLX1, DMD, DMTF1, DMTN, DMXL2, DNAAF5, DNAH3, DNAJA2, DNAJB12, DNAJC14, DNAJC17, DNAJC9,
DNMBP, DNMT1, DNPEP, DOC2B, DOCK4, DOCK5, DOCK6, DPP7, DSC2, DSC3, DSP, DSTYK, DUSP11, DUSP14, DUSP26, DUSP7, DVL1, DYNLL2, DYRK2, DYSF, E2F2, EARS2, EBAG9, EDARADD, EDC4,
EEF1A1, EGFR, EHBP1L1, EHD4, EHF, EHMT2, EIF2AK3, EIF3A, EIF3D, EIF3H, EIF3L, EIF4A3, EIF4G1, EIF5B, ELAVL1, ELF3, ELFN2, ELK1, ELOC, ELOVL1, ELP3, ELP6, EMC1, EMG1, ENSA,
ENSG00000249209, ENSG00000254692, ENSG00000260272, ENSG00000267748, ENSG00000270299, EPAS1, EPC1, EPDR1, EPS15L1, EPS8, ERGIC2, ERLEC1, ERVK3-1, ESD, ESYT1, ETF1, ETNK1, ETS2, EVPL, EXOSC10, EXPH5, EXT2, EYA3, EZR, F3,
FADS2, FAM107B, FAM120A, FAM120AOS, FAM169A, FAM171A1, FAM171A2, FAM177A1, FAM184A, FAM53C, FAM76B, FANCD2, FARP2, FASTKD4, FBRS, FBXL16, FBXL18, FBXL19, FBXO30, FBXO32, FBXW2, FBXW5, FCGBP, FCHO1, FEM1A,
FEM1B, FER, FER1L5, FERRY3, FGF18, FGFR1, FGGY, FHIP1B, FHIP2A, FITM2, FKBP10, FLAD1, FLII, FLNC, FLYWCH1, FMR1, FN1, FNBP1, FNBP1L, FNDC3B, FOSL1, FOSL2, FOXK1, FOXK2, FOXN2,
FOXP2, FOXP4, FRAT2, FSCN1, FSTL5, FTL, FURIN, FUT4, FXR1, FXYD5, FZD3, FZD6, GANAB, GAREM2, GBA1, GDI1, GET1, GFPT2, GINS2, GIT1, GJB3, GLI2, GLMP, GLUD2, GLYR1,
GMEB1, GNA11, GNAS, GNB2, GNG12, GNG5, GOLIM4, GOPC, GORAB, GORASP2, GPANK1, GPAT4, GPBP1, GPD2, GPN2, GPR108, GPR83, GRAMD1A, GRHL2, GRIK5, GRK2, GSE1, GSK3B, GSPT2, GSTP1,
GTPBP2, GUCD1, H1-3, H2AC11, H2AC13, H2AC25, H2AC4, H2AC8, H2BC1, H3C1, H3C12, H4C11, H6PD, HADH, HAUS2, HAX1, HCFC1, HCLS1, HCN2, HDLBP, HEATR4, HELZ2, HEMK1, HERPUD1, HERPUD2,
HILPDA, HIP1, HIPK1, HIPK2, HIRA, HIST1H3B, HIVEP2, HK1, HMGXB3, HNRNPC, HNRNPK, HNRNPL, HOMER3, HOXA11, HOXB3, HPS3, HSD17B1, HSP90AB1, HSPA12B, HSPA5, HSPA8, HTRA2, HYCC1, HYPK, ID1,
IDH1, IDH2, IER5, IFI30, IFIT5, IFITM3, IFT22, IFT46, IGF2BP1, IGF2BP2, IGF2R, IL17RA, IL21R, ILK, ING4, ING5, INIP, INPP5B, INPPL1, INSR, IP6K1, IQCE, IRF4, IRS1, IRS2,
IRX3, ITGA3, ITGA5, ITGB1, ITGB4, ITGB5, ITPRIPL2, IWS1, JAG2, JAK1, JARID2, JMJD1C, JMJD7, JOSD1, JOSD2, JPT1, JTB, JUP, KANK2, KANSL3, KARS1, KAT6A, KATNB1, KBTBD8, KCNK5,
KCTD3, KDELR1, KDM5B, KDM5C, KHDRBS1, KHNYN, KHSRP, KIAA1191, KIF13B, KIF22, KIF5C, KIFBP, KLF11, KLF13, KLF16, KLF5, KLF8, KLHDC3, KLHL26, KLHL9, KMT2C, KMT2D, KMT2E, KMT5B, KMT5C,
KPNA3, KRI1, KRT8, KRT85, KXD1, L1CAM, LAMA3, LAMA5, LAMTOR2, LAPTM4B, LARP1, LARP6, LASP1, LCLAT1, LCP1, LDHB, LDLRAP1, LEO1, LEPROTL1, LGALS1, LGALS3BP, LHFPL2, LIF, LINGO1, LLGL2,
LMNA, LMO4, LONP1, LPCAT1, LRATD2, LRP5, LRP8, LRPAP1, LRR1, LRRC40, LRRC56, LRRC59, LRRN1, LRWD1, LTAP1, LTBP3, LUC7L2, LYRM2, MAFK, MAMDC4, MANF, MAP1S, MAP2K2, MAP3K10, MAP3K11,
MAP3K4, MAP4K4, MAP7D1, MAPK8IP1, MAPK8IP3, MAPRE2, MAPRE3, MARF1, MARK2, MARK4, MARS1, MARVELD2, MAST2, MAU2, MAZ, MB21D2, MBD6, MBNL3, MBOAT7, MCL1, MCM8, MDH2, MDM4, MDN1, MED15,
MED16, MED20, MED24, MED6, MED7, MEGF8, MET, MEX3B, MFSD12, MGA, MGAT1, MGAT2, MICALL1, MIDEAS, MIEF1, MIEN1, MIIP, MINDY3, MIS18BP1, MITF, MKNK2, MKRN1, MKRN2, MLEC, MLLT10,
MLLT6, MLXIP, MOAP1, MRFAP1L1, MRI1, MRPL20, MRPL3, MRPL52, MRPS18A, MRPS22, MRPS34, MRTFA, MS4A4A, MSL3, MSN, MT-ND3, MTCL2, MTDH, MTERF3, MTF1, MTFR1L, MTHFR, MTMR3, MTPAP, MTRNR2L10,
MTRNR2L11, MTRNR2L3, MTRNR2L4, MTUS1, MUC3A, MUC4, MUC5B, MUSK, MX1, MXD1, MYADM, MYD88, MYH11, MYH3, MYH9, MYLIP, MYO1C, MYOF, MYRF, NAA30, NAA35, NAA60, NACC1, NAP1L4, NAPRT,
NBAS, NCBP3, NCOA1, NCSTN, NDE1, NDRG1, NDUFA11, NDUFA7, NDUFAB1, NDUFB4, NDUFV1, NECTIN3, NELFA, NET1, NEURL4, NF1, NFIC, NHLRC2, NHSL1, NIN, NKIRAS2, NLGN2, NLRX1, NME1, NOC2L,
NOCT, NOMO1, NONO, NOP53, NPC1, NPLOC4, NPW, NR1D2, NR1H2, NR2C2, NR2F1, NR3C1, NR5A2, NRDC, NRG1, NRM, NSD2, NUCB1, NUDT15, NUP58, NUS1, NXN, OAT, OBSCN, ODF2,
OGFOD2, OGT, ONECUT2, OSER1, OSMR, OTUB1, OTUD7B, OTX1, OXA1L, OXLD1, PABPC3, PABPN1, PACSIN3, PAFAH1B3, PAGR1, PAIP2, PAK6, PALLD, PAN2, PANK1, PANK3, PANX1, PAQR4, PARD3, PARN,
PARP1, PARP4, PARP6, PATL1, PBDC1, PCBP1, PCBP2, PCGF1, PCGF3, PCNX3, PCSK6, PDHB, PDHX, PDIA4, PDK2, PDK3, PDLIM1, PDLIM7, PDPK1, PDS5B, PDXK, PEA15, PEDS1, PEDS1-UBE2V1, PER1,
PES1, PEX11B, PEX14, PEX2, PFDN2, PFKM, PFKP, PGAP2, PGBD2, PGR, PHAF1, PHC2, PHC3, PHGDH, PHKB, PHLDB2, PHRF1, PIAS1, PIDD1, PIEZO1, PIGO, PIK3R2, PIK3R6, PIP4K2A, PISD,
PITHD1, PITPNA, PITPNM1, PJA1, PKM, PKP1, PLA2G12A, PLAU, PLCB3, PLCD3, PLCG1, PLEC, PLEKHG2, PLIN3, PLLP, PLP2, PLSCR3, PLXNA1, PLXNA2, PLXNB2, PLXND1, PNISR, PNMA5, PNN, PNPLA8,
PODXL, PODXL2, POGK, POGZ, POLE4, POLK, POLR2A, POLR2D, POLR3A, POLR3F, POM121, POM121C, POMK, POTEE, PPAN-P2RY11, PPARD, PPCS, PPFIBP1, PPIB, PPM1D, PPM1G, PPP1R12A, PPP1R12B, PPP1R15A, PPP1R16A,
PPP1R18, PPP1R3E, PPP1R9B, PPP2R1A, PPP2R5D, PPP2R5E, PPP3CA, PPP6R1, PRC1, PRCC, PRDM4, PREPL, PREX2, PRKAA1, PRKAG1, PRKAR1A, PRKAR2A, PRKCD, PRMT5, PRPF19, PRPF3, PRPF38A, PRPF39, PRPS1, PRR14,
PRR3, PRXL2B, PSAP, PSEN1, PSIP1, PSMA5, PSMB2, PSMC4, PSMD1, PSMF1, PTAFR, PTBP1, PTDSS1, PTOV1, PTP4A2, PTPN22, PTPN23, PTPRA, PTPRF, PTPRS, PTPRU, PTTG1IP, PUM1, PURA, PWWP2A,
PXMP4, PXN, PYGO2, QRSL1, QSOX1, R3HDM1, R3HDM2, R3HDM4, RAB11FIP1, RAB1A, RAB1B, RAB40C, RAB4B, RABGEF1, RABGGTB, RABL6, RACK1, RAD1, RAD21, RADIL, RAF1, RALGAPA1, RANBP1, RANBP6, RAPGEF2,
RARG, RASGEF1A, RASSF1, RASSF5, RAVER1, RBM10, RBM12, RBM14, RBM15B, RBM17, RBM3, RBM38, RBM42, RC3H1, RCBTB1, RDH13, RDH14, REEP4, RELA, RER1, RERE, REV1, REXO1, RFC1, RGS16,
RGS3, RHBDF2, RIN1, RIOX1, RNF11, RNF126, RNF144B, RNF157, RNF168, RNF170, RNF182, RNF187, RNF207, RNF213, RNF4, RNF43, RNF44, RPGRIP1, RPL23A, RPL35, RPL37, RPLP0, RPS11, RPS18, RPS19BP1,
RPS21, RPS27L, RPS4X, RPS5, RPS6KA1, RPTOR, RRAGC, RREB1, RRP12, RRP36, RSBN1, RSBN1L, RSRC2, RTN4, RUVBL2, RXRA, RYR1, SACK1H, SAMD1, SAPCD2, SCAF1, SCAF11, SCAMP2, SCAMP3, SCAMP4,
SCAP, SCARB2, SCP2, SCRN1, SDC3, SDC4, SEC24A, SELENOI, SEMA4C, SENP3, SEPTIN9, SERBP1, SERF2, SERINC5, SERP1, SERPINE2, SERTAD2, SETD2, SF3A1, SF3B2, SF3B5, SFI1, SFPQ, SFSWAP, SFXN3,
SGK3, SGMS1, SGTA, SH2B1, SH3BP2, SH3PXD2A, SHKBP1, SHPK, SIM2, SIN3B, SIRT7, SKI, SKIC8, SKIL, SLC16A1, SLC16A3, SLC22A15, SLC24A4, SLC25A39, SLC25A5, SLC2A1, SLC35A2, SLC38A2, SLC39A14, SLC41A1,
SLC44A2, SLC4A1AP, SLC4A2, SLC5A6, SLC7A1, SLC7A5, SLCO3A1, SLU7, SMAD4, SMAP1, SMARCA4, SMARCB1, SMARCC2, SMARCD1, SMARCD2, SMC1A, SMG5, SMIM13, SMOC2, SMTN, SNAI2, SNAPC4, SND1, SNRNP200, SNTB2,
SNUPN, SNX19, SNX6, SOCS6, SON, SORBS3, SOS2, SOWAHC, SOX4, SOX9, SP1, SP6, SPRED2, SPRY4, SQLE, SQSTM1, SRC, SRCAP, SRCIN1, SREBF1, SREK1IP1, SRF, SRP68, SRRM1, SRRM3,
SRRT, SRSF4, SRSF6, SRSF7, SSC5D, SSH2, SSR1, SSRP1, ST14, ST8SIA4, STARD3, STARD8, STAT1, STAT6, STC2, STEAP3, STIM1, STIP1, STK11, STK25, STK35, STK40, STMN1, STT3A, STT3B,
STXBP2, SUMO1, SUN2, SUPT16H, SUPT5H, SUPT6H, SURF2, SURF6, SYF2, SYMPK, SYNJ2BP, SYT7, SYVN1, SZRD1, SZT2, TACC2, TADA2B, TADA3, TAF1C, TAF3, TAF4B, TAF8, TAMALIN, TASOR2, TBC1D10A,
TBC1D13, TBC1D14, TBC1D20, TBC1D5, TBC1D8, TBL3, TBX3, TCEAL9, TCF19, TCF20, TCF3, TCTN3, TEAD3, TEP1, TERF1, TERF2, TERF2IP, TFAP2A, TFAP2E, TFPT, TFRC, TGFA, TGFBR3, THAP7, THOC5,
TIAM1, TIPARP, TJP1, TJP3, TLE1, TLE2, TMED2, TMED9, TMEM101, TMEM109, TMEM123, TMEM134, TMEM141, TMEM164, TMEM168, TMEM205, TMEM33, TMEM50A, TMEM64, TMEM79, TMOD3, TMUB2, TNFAIP1, TNIP1, TNNT3,
TNPO2, TNRC6A, TNRC6B, TOMM20, TOP1, TOX2, TP53I11, TP53I13, TP53INP2, TPBG, TPGS2, TPRA1, TPRG1L, TPRN, TRAF7, TRAK1, TRAPPC3, TRIB3, TRIM26, TRIM28, TRIM62, TRIM8, TSC1, TSPAN17, TSR1,
TTLL5, TTLL7, TUBA1A, TUBB, TUBGCP2, TUBGCP4, TUFM, TUT1, TXNIP, U2AF2, UBA1, UBAP2L, UBB, UBC, UBE2E1, UBE2E3, UBE2J2, UBE2O, UBE3A, UBE4A, UBP1, UBTF, UFC1, UFD1, UHMK1,
UQCRC2, USP22, USP39, USP5, UTY, VAPB, VASP, VCL, VEZT, VLDLR, VPS13A, VTI1B, WARS1, WASL, WDFY1, WDR11, WDR33, WDR41, WDR5, WDR76, WDR77, WDR89, WHAMM, WIPF2, WIZ,
WNK1, WNK2, WRAP53, XAB2, XPNPEP1, XPO7, XRCC5, YIF1B, YIPF2, YIPF5, YJU2, YLPM1, YOD1, YRDC, YTHDF1, YTHDF3, YWHAB, YWHAE, YWHAQ, YWHAZ, YY1, ZBTB14, ZBTB20, ZBTB21, ZBTB35,
ZBTB38, ZBTB5, ZC3H10, ZC3H12A, ZC3H12C, ZC3H13, ZCCHC10, ZCCHC24, ZCRB1, ZDHHC3, ZDHHC8, ZER1, ZFP36, ZFP91, ZFYVE19, ZFYVE27, ZHX1, ZKSCAN1, ZMIZ1, ZMIZ2, ZMYM3, ZMYND8, ZNF148, ZNF207, ZNF227,
ZNF24, ZNF260, ZNF281, ZNF318, ZNF358, ZNF385A, ZNF436, ZNF444, ZNF451, ZNF503, ZNF512B, ZNF562, ZNF574, ZNF587B, ZNF598, ZNF609, ZNF618, ZNF623, ZNF639, ZNF706, ZNF770, ZNF805, ZNF808, ZNF827, ZRANB2,
ZSCAN22, ZSWIM6, ZSWIM8

Targets supported by PAR-CLIP, RNA-Seq (138):
PPARGC1B, HAUS5, SLC5A3, SERPINB1, AKNA, CAD, ATF3, MCTP1, NUDT19, NDC80, DCLRE1B, RPN2, ZNF629, MLLT1, XPO5, AOC3, GCC1, NPM1, TRAF4, UCK2, KDM6A, DCP1A, DLAT, SHROOM3, CENPE,
RAP1B, CAMSAP3, TSC22D3, FLOT1, WBP2, COQ9, CDCA5, NUP37, RDH11, DHX33, RAD54B, BMP2, NR1D1, TTI1, CRLF3, SKA3, GALNT3, PIP5K1A, METAP2, RANBP10, WDR90, OAS3, INCENP, CCNF, DAZAP2,
HEG1, TYMS, VANGL1, ATF6B, OSR2, LIG1, ACP7, SMPD4, RECQL4, XRCC3, LMNB2, TCOF1, ADA, SPAG5, PFAS, PARP12, TUFT1, KITLG, IMPDH2, UNC5B, PTGES3, PKMYT1, SIX4, TFAP4, ALDH1A3,
NOLC1, TXNRD1, SLBP, PNPLA2, CHAF1B, SLC46A1, WARS2, BFAR, DDX47, BCOR, ZWILCH, RFC5, LSG1, LIFR, TBC1D9B, CENPW, CUTA, ANKRD33B, YAP1, CKAP4, KIF15, PABIR2, LXN, PARD6B, RUSC2,
BRCA2, WSB2, MAGOH, PAICS, ESPL1, NCOA6, NKX3-1, SLC38A1, AURKB, MTSS2, KIF3B, EHD1, SETD1B, SLC6A9, VTA1, SLC25A6, KIF21B, FANCG, BCL2L11, LETM1, ERCC6L, IFIT2, COASY, ZDHHC12, MKI67,
FOXM1, SGO2, NHSL3, TP53, CPSF6, BUB1, SRSF2, NEMP1, TACC3, TOB2, RIPOR1, FAM117A, MYC

Targets supported by PAR-CLIP, RNA-Seq, qCLASH (2):
- KRT19 (keratin 19)
- SESN2 (sestrin 2)

Targets supported by PAR-CLIP, qCLASH (8):
E2F4, EIF4B, SAP18, GNAI3, RAP2B, ABI2, GAPDH, WDR45B

Targets supported by RNA-Seq (759):
AAR2, AARS1, AASS, ABL1, ABL2, ACD, ACTR3B, ADAMTS1, ADAMTS4, ADISSP, AGK, AHCTF1, ALDH1B1, ALG10, ALG10B, AMOT, AMY2B, ANKLE1, ANKRD18A, ANLN, ANOS1, ANP32E, AOC2, APLN, APOBEC3B,
APOLD1, ARFGAP3, ARHGAP11A, ARHGAP19, ARHGEF26, ARHGEF39, ARL8B, ARSB, ASF1B, ASNS, ATAD2, ATAD5, ATP12A, ATP2A1, ATP5MF-PTCD1, ATP6V1E1, ATR, ATRIP, AUNIP, AXL, B3GALNT1, BARD1, BCAM, BCL2, BCS1L,
BEND3, BIRC3, BLM, BOLA2B, BRCA1, BRIP1, BTBD19, BTG3, C12orf43, C18orf54, C1orf56, C21orf91, C3, C4orf46, C5orf34, CALR, CAPN3, CARD16, CASP2, CAVIN1, CBS, CBX1, CBX2, CBX5, CBX6,
CCDC121, CCDC134, CCDC138, CCDC146, CCDC150, CCDC163, CCDC18, CCDC34, CCDC57, CCHCR1, CCK, CCL2, CCN1, CCN2, CCNA2, CCNE2, CCNK, CD1D, CD55, CDC20, CDC23, CDC25A, CDC42SE2, CDC45, CDC6,
CDCA2, CDCA3, CDCA7, CDCA8, CDH24, CDH4, CDIP1, CDK1, CDKL1, CDKN3, CDSN, CDT1, CENPF, CENPM, CENPO, CENPQ, CENPV, CEP128, CEP152, CEP164, CEP192, CEP41, CEP68, CEP78, CEP85,
CERK, CFAP57, CGN, CHAC1, CHAF1A, CHAMP1, CHCHD4, CHPT1, CHRNB1, CHST3, CHTF18, CHURC1-FNTB, CIBAR1, CIP2A, CKAP2L, CLCN2, CLDN11, CLDN7, CLSPN, CMPK2, CNNM4, CNTLN, CNTNAP1, CORO2A, CPA4,
CPAP, CPEB4, CRCT1, CREB5, CRLF1, CSF2, CSKMT, CSPG4, CST6, CTDSPL2, CTH, CTRL, CTSO, CTSS, CTXN1, CUL9, CWF19L1, CWH43, CYB5R5, CYGB, DACT2, DBF4B, DDIAS, DDX11, DEFB103A,
DEK, DENND2B, DENND5B, DEPDC1, DEPDC1B, DGKD, DHFR, DHRS13, DHX34, DIAPH3, DIS3L, DIXDC1, DLGAP5, DLL3, DNA2, DNAJC30, DNAJC6, DPH2, DSCC1, DSN1, DTL, DUSP9, DZIP1, E2F1, E2F3,
E2F8, EAF2, EDA2R, EDN1, EEF1AKMT2, EFCAB11, EFEMP1, EFNA1, EIF2B3, EIF3K, EIF5A2, ELAC1, ELAPOR1, ELOVL7, EMB, EME1, EPPK1, EPSTI1, ERF, ERI1, ERVMER34-1, ESCO2, ESM1, ETV7, EXOSC2,
EXOSC9, EZH2, FAM117B, FAM167A, FAM216A, FAM234B, FAM25A, FANCA, FANCB, FANCI, FANCM, FBL, FBXO36, FBXO43, FEN1, FES, FGB, FGF19, FGFR2, FGG, FIGNL1, FIRRM, FLI1, FLT3LG, FLVCR1,
FNDC10, FOSB, FOXQ1, FPGT, FSBP, FST, GABPB1, GABPB2, GAL, GARIN1A, GCAT, GCDH, GCNT2, GDF15, GEMIN5, GEMIN6, GEN1, GIGYF1, GINS1, GINS4, GJB4, GLIS3, GLOD4, GLS2, GNB3,
GP1BA, GPAM, GPAT3, GPATCH4, GPN3, GPR176, GPR3, GPR37, GPR63, GPT2, GRAMD2A, GRB10, GSDMA, GSTCD, GTSE1, GUCA1B, GULP1, GVQW3, H2AX, HASPIN, HAUS8, HCAR2, HDAC3, HDAC9, HELLS,
HEPHL1, HERC5, HJURP, HLA-G, HMGB2, HMGN2, HMOX1, HOGA1, HOPX, HOXA1, HOXC5, HPDL, HROB, HSPA6, HSPE1-MOB4, HYLS1, ICE2, IER5L, IFT172, IFTAP, IGFBP4, IGFL1, IGFLR1, IL1R2, IL32,
IL33R, IL6, IL7R, INAFM2, INHBA, INPP5D, INTS13, IQCB1, IQCC, IRAK1, IRF1, ITGB3BP, ITPK1, JADE1, JAK3, JDP2, JMJD8, JPH2, JPT2, KCNS1, KCTD20, KIAA0040, KIAA0586, KIF11, KIF14,
KIF17, KIF18A, KIF18B, KIF20A, KIF2C, KIF4A, KIFC1, KIRREL3, KLF15, KLHL11, KLHL13, KLHL21, KLHL23, KLHL24, KLK7, KLRG2, KNSTRN, KNTC1, KRT13, KRT4, KRT7, KRT80, KRT81, KRTAP2-3, LAMA1,
LAMP3, LCE1A, LCE3D, LCE3E, LDLRAD3, LEF1, LIAS, LIN52, LIN9, LIPT1, LRFN4, LRP4, LRRC34, LRRCC1, LYN, M6PR, MAK16, MAMLD1, MASTL, MCAM, MCM10, MCM7, MCTS2, MDC1, MDK,
MECOM, MECR, MED12L, METTL4, MGAT5B, MICB, MINDY4, MMP1, MMP10, MMP2, MMP3, MND1, MNS1, MOB3B, MPHOSPH9, MSANTD4, MSH5, MSH5-SAPCD1, MT1E, MT1G, MTBP, MTCL1, MTFP1, MTFR2, MTMR4,
MUC1, MUC19, MYBBP1A, NAA16, NADK, NAE1, NARF, NCAPD3, NCAPG, NCAPG2, NCCRP1, NDRG2, NEDD4L, NEIL3, NEK1, NEK2, NEK4, NFYC, NGFR, NHSL2, NINJ1, NLE1, NLRC5, NNAT, NOP56,
NOPCHAP1, NOTCH2NLC, NPIPA7, NPIPB13, NPIPB3, NPIPB4, NPIPB5, NR2F2, NRCAM, NRP2, NSUN2, NSUN6, NT5DC3, NUAK2, NUP155, NUP160, NUPR1, NUSAP1, OBI1, OCLN, OIP5, OMA1, OR2A7, ORC1, ORC3,
ORC5, ORC6, OVGP1, OXTR, P2RX5-TAX1BP3, PALS2, PARPBP, PASK, PCBD2, PDXP, PEG10, PER2, PGP, PHACTR1, PHF19, PHF5A, PIF1, PIM3, PLAGL2, PLAT, PLCB2, PLCB4, PLCE1, PLCXD2, PLD6,
PLEKHA2, PLEKHA6, PLIN4, PLK4, PMS1, POLA2, POLD1, POLD3, POLE, POLE2, POLG2, POLH, POLQ, POLR1C, POLR1E, POLR1G, POLR2C, POLR2G, POLR3K, POPDC1, PPAT, PPIH, PPRC1, PRDM1, PRDM5,
PRELID2, PREX1, PRIM1, PRIM2, PROSER1, PROSER3, PRR19, PSAT1, PSMA2, PSMB9, PSMC3IP, PSRC1, PTCD1, PTCD2, PTGS2, PVR, PXDN, PYCR3, QTRT1, RAB2B, RAB30, RAB32, RABL2A, RAD18, RAD51,
RAD51AP1, RAD51C, RAD54L, RAD9A, RAI14, RASL11A, RASL11B, RBBP9, RBKS, RBL1, RBM8A, RCC1, RCOR2, RESF1, RFC3, RFWD3, RGS9, RHEBL1, RILPL1, RMI1, RMI2, RNASE7, RNASEH2A, RNASEH2C, RNASEK-C17orf49,
RNF122, RNF34, RPGRIP1L, RPP25L, RRM2, RRM2B, RRP1B, RUBCN, RUBCNL, RUMY1, RUMY2, RUMY3, RUMY4, RXYLT1, S1PR1, SACK1D, SARM1, SASS6, SCARA3, SCART1, SCEL, SCHIP1, SCLY, SCML1, SCML2,
SDAD1, SDK1, SEC14L1, SEPTIN4, SERPINA1, SERPINB2, SFRP1, SFXN1, SGO1, SH3D19, SHCBP1, SKA1, SKP2, SLAMF7, SLC13A3, SLC16A9, SLC19A2, SLC1A3, SLC25A10, SLC25A19, SLC25A22, SLC25A32, SLC29A1, SLC2A12, SLC2A5,
SLC35G1, SLC36A4, SLC37A4, SLC43A1, SLC45A3, SLC47A1, SLC6A14, SLC7A11, SLC7A6OS, SLC7A7, SLC8A1, SLC9A7, SLF1, SLFN12, SMC2, SMC4, SMC6, SNAPC1, SNAPC3, SNAPC5, SOCS3, SOX7, SPATA33, SPC25, SPDL1,
SPMIP4, SPPL2B, SPRR2A, SPRR2D, SPRR2G, SPRR3, ST6GALNAC5, STAC, STARD13, STXBP4, STXBP6, STYX, SUV39H1, SYBU, SYDE1, SYDE2, TAF1A, TAF2, TAS2R4, TATDN3, TBC1D24, TBC1D31, TBCEL, TBCK, TBX1,
TDP1, TEAD1, TEAD4, TEDC1, TEDC2, TFCP2L1, TGFBRAP1, TGIF2, TGM4, THADA, THAP4, THUMPD1, TICRR, TIMELESS, TIPIN, TJAP1, TLCD1, TMCO6, TMEM144, TMEM200B, TMEM201, TMEM256, TMEM45B, TMEM86A, TMEM97,
TMPPE, TMPRSS11E, TMSB15B, TNF, TNFRSF10C, TNFSF15, TNS4, TOPBP1, TRAF6, TRAIP, TREM2, TRIM22, TRIM6, TRIP13, TRMU, TROAP, TTF2, TTK, TUB, TUBA1B, TUBE1, TWNK, TWSG1, UBE2D4, UBE2S,
UBE2T, UBXN11, UHRF1, ULBP1, URB2, USP43, UTP14A, UTP20, UTP4, VAC14, VGLL1, VRK1, WDCP, WDHD1, WDR31, WDR37, WNT10B, XAF1, XPNPEP3, XRCC2, XYLB, ZBED8, ZBTB2, ZC3HAV1L, ZFAND1,
ZGRF1, ZNF280C, ZNF473, ZNF488, ZNF619, ZNF684, ZNF74, ZNF764, ZWINT

Targets supported by RNA-Seq, qCLASH (3):
KRT18, NOTCH1, QSER1

Targets supported by qCLASH (34):
- DPH1 (diphthamide biosynthesis 1)
- EIF4A1 (eukaryotic translation initiation factor 4A1)
- HIBCH (3-hydroxyisobutyryl-CoA hydrolase)
- ITPRID2 (ITPR interacting domain containing 2)
- KLF10 (KLF transcription factor 10)
- LRRK1 (leucine rich repeat kinase 1)
- MT-ATP6 (mitochondrially encoded ATP synthase 6)
- MT-CO2 (mitochondrially encoded cytochrome c oxidase II)
- MT-CO3 (mitochondrially encoded cytochrome c oxidase III)
- MT-CYB (mitochondrially encoded cytochrome b)
- MT-ND1 (mitochondrially encoded NADH dehydrogenase 1)
- MT-ND2 (mitochondrially encoded NADH dehydrogenase 2)
- MT-ND4 (mitochondrially encoded NADH dehydrogenase 4)
- MT-ND4L (mitochondrially encoded NADH 4L dehydrogenase)
- MT-ND5 (mitochondrially encoded NADH dehydrogenase 5)
- NECAB3 (N-terminal EF-hand calcium binding protein 3)
- PGD (phosphogluconate dehydrogenase)
- PGGT1B (protein geranylgeranyltransferase type I subunit beta)
- PLCG2 (phospholipase C gamma 2)
- PRSS8 (serine protease 8)
- RCOR3 (REST corepressor 3)
- RGS14 (regulator of G protein signaling 14)
- ROCK1 (Rho associated coiled-coil containing protein kinase 1)
- RPL37A (ribosomal protein L37a)
- RPLP1 (ribosomal protein lateral stalk subunit P1)
- SDC1 (syndecan 1)
- STIMATE (STIM activating enhancer)
- TBCD (tubulin folding cofactor D)
- TMED4 (transmembrane p24 trafficking protein 4)
- TMEM38B (transmembrane protein 38B)
- VEGFA (vascular endothelial growth factor A)
- WEE1 (WEE1 G2 checkpoint kinase)
- XKR5 (XK related 5)
- ZNF92 (zinc finger protein 92)
